Set: GOBP_GROWTH_HORMONE_SECRETION
Species: Homo sapiens
Database: MSigDB 2026.2.Hs, GO biological process
Description: growth hormone secretion
Exact source: GO:0030252

Members (12):
CHD7, GHRL, GHSR, ITSN1, DRD2, GHRH, ADCYAP1, GABBR1, GHRHR, RAB1A, CDK16, SELENOT
